Organism: Homo sapiens
Source: Harmonizome dataset GO Molecular Function Annotations
Set type: molecular function
Association: gene-molecular function associations from curated gene annotations
Measurement: association by literature curation

Genes (9):
PRDX3 GSR TXNRD2 TXNDC17 NXN TXNRD3 TXNRD1 DLD TXNDC2

Set: oxidoreductase activity, acting on a sulfur group of donors, nad(p) as acceptor
Catalysis of an oxidation-reduction (redox) reaction in which a sulfur-containing group acts as a hydrogen or electron donor and reduces NAD or NADP. (Gene Ontology, GO_0016668)
Link: http://amigo.geneontology.org/amigo/term/GO:0016668
